Organism: Homo sapiens
Source: Enrichr library Virus-Host PPI P-HIPSTer 2020
Set type: human proteins that interact, or are predicted to interact, with a virus or viral protein
Resource: http://phipster.org/

Genes (61):
APP, ARHGEF4, ATM, BAG3, BRCA1, CD101, CD200R1L, CD244, CD274, CD4, CD7, CD8A, CD8B, CTLA4, CTNNB1, DIABLO, ESR1, FCHO2, FN1, GBP2, GBP3, GBP4, GBP6, GRB2, ICOS,
IGSF3, IGSF6, IGSF8, IGSF9, KIR3DS1, LILRB1, LILRB2, MPZL1, MPZL3, MTA2, MXRA8, MYBPC2, NCOR2, NPM1, PIK3R1, SFN, SIRPA, SIRPB2, SRC, STAT1, STAT3, STMN4, STX2, TPM4, TRBC2,
TRGV3, TTN, VCAM1, VPREB3, VSTM2B, YWHAB, YWHAE, YWHAG, YWHAH, YWHAQ, YWHAZ

Gene set: Influenza A virus (A/California/04/2009(H1N1)) hemagglutinin (gene: HA)
